Organism: Homo sapiens
Source: GTRD 20.06
Method: at least one ChIP-seq meta-cluster of the factor in the promoter, -1000 to +100 bp from the transcription start site

Bound genes (3):
FOXJ3, KMT5B, TRAV12-2

Factor: SALL2 (spalt like transcription factor 2)
